Disease: Acute pneumonia
Species: Homo sapiens
Database: DisGeNET, all sources
UMLS: C0740766
Class: Disease or Syndrome

Score below 0.1, mostly text-mined (29):
IL17A CCL5 SNHG16 AKT1 STS BPI TSPO CASP1 CHRM3 GATA1 IFNG IGF2 CXCL8 PIK3CA PIK3CB PIK3CD PIK3CG SELE TLR4 TNF TNFRSF1A PYCARD SMOX SEMA6A STING1
MIR146A MIR370 MIR1247 MIR3941
